# Short humerus

Organism: Homo sapiens
Source: Human Phenotype Ontology gene annotations

Underdevelopment of the humerus.

Genes with this phenotype in their diseases (36):
- AGPS (alkylglycerone phosphate synthase): rhizomelic chondrodysplasia punctata type 3 (OMIM:600121)
- ALG12 (ALG12 alpha-1,6-mannosyltransferase): ALG12-congenital disorder of glycosylation (OMIM:607143)
- ATP7A (ATPase copper transporting alpha): occipital horn syndrome (OMIM:304150)
- CCN2 (cellular communication network factor 2): kyphomelic dysplasia (OMIM:211350)
- ESCO2 (establishment of sister chromatid cohesion N-acetyltransferase 2): Roberts-SC phocomelia syndrome (OMIM:268300, 4/8)
- FAAP100 (FA core complex associated protein 100): Fanconi anemia complementation group X (OMIM:621258, 1/3)
- FLNA (filamin A): Melnick-Needles syndrome (OMIM:309350)
- FLNB (filamin B): atelosteogenesis type I (OMIM:108720)
- FZD2 (frizzled class receptor 2): autosomal dominant omodysplasia (OMIM:164745, 2/2); Autosomal dominant omodysplasia (ORPHA:93328, very frequent)
- GDF5 (growth differentiation factor 5): acromesomelic dysplasia 2A (OMIM:200700)
- GNPAT (glyceronephosphate O-acyltransferase): rhizomelic chondrodysplasia punctata type 2 (OMIM:222765)
- GNPNAT1 (glucosamine-phosphate N-acetyltransferase 1): rhizomelic dysplasia, Ain-Naz type (OMIM:619598, 2/2)
- GPC6 (glypican 6): autosomal recessive omodysplasia (OMIM:258315)
- GSC (goosecoid homeobox): short stature-auditory canal atresia-mandibular hypoplasia-skeletal anomalies syndrome (OMIM:602471, 3/4)
- IFT122 (intraflagellar transport 122): cranioectodermal dysplasia 1 (OMIM:218330)
- IFT140 (intraflagellar transport 140): Cranioectodermal dysplasia 5 (OMIM:621180, 2/2)
- IHH (Indian hedgehog signaling molecule): acrocapitofemoral dysplasia (OMIM:607778)
- KIAA0753 (KIAA0753): short-rib thoracic dysplasia 21 without polydactyly (OMIM:619479, 1/4)
- LMBR1 (limb development membrane protein 1): acheiropody (OMIM:200500, very frequent); Isolated acheiropodia (ORPHA:931, very frequent)
- LONP1 (lon peptidase 1, mitochondrial): CODAS syndrome (OMIM:600373)
- MTHFS (methenyltetrahydrofolate synthetase): neurodevelopmental disorder with microcephaly, epilepsy, and hypomyelination (OMIM:618367, 1/2)
- MYSM1 (Myb like, SWIRM and MPN domains 1): Congenital progressive bone marrow failure-B-cell immunodeficiency-skeletal dysplasia syndrome (ORPHA:508542, occasional)
- NOG (noggin): multiple synostoses syndrome 1 (OMIM:186500)
- PEX5 (peroxisomal biogenesis factor 5): rhizomelic chondrodysplasia punctata type 5 (OMIM:616716, 3/4)
- POLR3A (RNA polymerase III subunit A): Wiedemann-Rautenstrauch syndrome (OMIM:264090); Wiedemann-Rautenstrauch syndrome (ORPHA:3455, frequent)
- PTBP1 (polypyrimidine tract binding protein 1): STAD syndrome (OMIM:621495, 1/1)
- RECQL4 (RecQ like helicase 4): Baller-Gerold syndrome (OMIM:218600)
- RNU4ATAC (RNA, U4atac small nuclear): microcephalic osteodysplastic primordial dwarfism type I (OMIM:210710)
- SALL4 (spalt like transcription factor 4): Duane-radial ray syndrome (OMIM:607323); Acro-renal-ocular syndrome (ORPHA:959, occasional)
- SNRPB (small nuclear ribonucleoprotein polypeptides B and B1): cerebrocostomandibular syndrome (OMIM:117650)
- SUCLG1 (succinate-CoA ligase GDP/ADP-forming subunit alpha): Fatal infantile lactic acidosis with methylmalonic aciduria (ORPHA:17, very rare)
- TBX3 (T-box transcription factor 3): ulnar-mammary syndrome (OMIM:181450)
- TBX5 (T-box transcription factor 5): Holt-Oram syndrome (OMIM:142900, 40/85)
- TGDS (TDP-glucose 4,6-dehydratase): Catel-Manzke syndrome (OMIM:616145, 1/5)
- TNFRSF11B (TNF receptor superfamily member 11b): juvenile Paget disease (OMIM:239000, 1/1)
- ZIC3 (Zic family zinc finger 3): VACTERL association, X-linked, with or without hydrocephalus (OMIM:314390)

Identifier: HP:0005792
Synonyms: Humeral hypoplasia; Humeral shortening; Hypoplastic humerus; Short humeri; Short long bone of upper arm; Short upper arms
Parent terms: is a Short long bone; is a Aplasia/hypoplasia of the humerus
